Organism: Homo sapiens
Source: Harmonizome dataset CTD Gene-Chemical Interactions
Set type: chemical
Association: gene-chemical associations by manual literature curation
Measurement: association by literature curation

Genes (13):
MAPT, ACTA2, PTGER1, RHOC, ARHGEF17, AKT1, NR4A2, NFKBIA, EIF4EBP1, CCN2, RHOA, RPS6KB1, RHOB

Set: exoenzyme C3, Clostridium botulinum
Link: http://ctdbase.org/detail.go?type=chem&acc=C063007
